# ARTERIAL TORTUOSITY SYNDROME

Organism: Homo sapiens
Source: Enrichr library DisGeNET
Set type: genes associated with a disease
Resource: https://www.disgenet.org

Genes (13):
- APOE (apolipoprotein E)
- COL4A3 (collagen type IV alpha 3 chain)
- COL4A4 (collagen type IV alpha 4 chain)
- COL4A5 (collagen type IV alpha 5 chain)
- MTHFR (methylenetetrahydrofolate reductase)
- MUS81 (MUS81 structure-specific endonuclease subunit)
- MYH9 (myosin heavy chain 9)
- PON1 (paraoxonase 1)
- SLC2A10 (solute carrier family 2 member 10)
- SLC2A11 (solute carrier family 2 member 11)
- SMAD3 (SMAD family member 3)
- TGFB1 (transforming growth factor beta 1)
- TGFB2 (transforming growth factor beta 2)
